microRNA set: mast cell degranulation (GO:0043303)
Species: Homo sapiens
Database: miEAA, GO Annotations indirect mature

microRNAs (119):
hsa-miR-101-3p hsa-miR-107 hsa-miR-10a-5p hsa-miR-10b-5p hsa-miR-124-3p hsa-miR-125a-5p hsa-miR-125b-5p hsa-miR-126-3p hsa-miR-1262 hsa-miR-127-3p hsa-miR-1277-5p hsa-miR-137-3p hsa-miR-142-3p hsa-miR-146b-5p hsa-miR-148b-3p hsa-miR-181c-5p hsa-miR-186-5p hsa-miR-190a-3p hsa-miR-193b-3p hsa-miR-196b-3p hsa-miR-196b-5p hsa-miR-199a-5p hsa-miR-199b-5p hsa-miR-19a-3p hsa-miR-19a-5p
hsa-miR-19b-1-5p hsa-miR-19b-2-5p hsa-miR-2052 hsa-miR-20a-3p hsa-miR-20a-5p hsa-miR-218-5p hsa-miR-221-3p hsa-miR-222-3p hsa-miR-25-3p hsa-miR-25-5p hsa-miR-26a-5p hsa-miR-26b-5p hsa-miR-27a-3p hsa-miR-29b-3p hsa-miR-30a-5p hsa-miR-3154 hsa-miR-3163 hsa-miR-32-5p hsa-miR-329-3p hsa-miR-335-5p hsa-miR-34a-5p hsa-miR-362-3p hsa-miR-3622a-3p hsa-miR-3622b-3p hsa-miR-363-3p
hsa-miR-367-3p hsa-miR-3689a-5p hsa-miR-3689b-5p hsa-miR-3689e hsa-miR-3689f hsa-miR-369-5p hsa-miR-3941 hsa-miR-410-3p hsa-miR-4305 hsa-miR-4433a-3p hsa-miR-4490 hsa-miR-4504 hsa-miR-4524b-3p hsa-miR-4659a-5p hsa-miR-4659b-5p hsa-miR-4679 hsa-miR-4690-3p hsa-miR-4701-3p hsa-miR-4747-5p hsa-miR-4768-3p hsa-miR-4774-5p hsa-miR-4776-3p hsa-miR-4777-3p hsa-miR-4786-5p hsa-miR-4789-3p
hsa-miR-4789-5p hsa-miR-500a-3p hsa-miR-5011-5p hsa-miR-511-3p hsa-miR-517-5p hsa-miR-5196-5p hsa-miR-544b hsa-miR-548a-3p hsa-miR-548ar-3p hsa-miR-548az-3p hsa-miR-548e-3p hsa-miR-548f-3p hsa-miR-548g-3p hsa-miR-549a-3p hsa-miR-5580-3p hsa-miR-5582-3p hsa-miR-5590-5p hsa-miR-5684 hsa-miR-5685 hsa-miR-5701 hsa-miR-582-5p hsa-miR-603 hsa-miR-6079 hsa-miR-638 hsa-miR-654-3p
hsa-miR-655-5p hsa-miR-658 hsa-miR-663a hsa-miR-671-5p hsa-miR-6728-3p hsa-miR-6736-5p hsa-miR-6765-3p hsa-miR-6807-5p hsa-miR-6819-3p hsa-miR-6828-5p hsa-miR-6877-3p hsa-miR-7-5p hsa-miR-7162-3p hsa-miR-7515 hsa-miR-8063 hsa-miR-8485 hsa-miR-92a-3p hsa-miR-92b-3p hsa-miR-9500
